Organism: Homo sapiens
Source: ChEA3 tissue library, brain
Content: genes co-expressed with the factor in samples of this tissue

Co-expressed genes (300):
SFR1P2, AC007677.2, RP11-386I14.2, PPIL1P1, AC079448.1, SLC22A13, RRM2, RP11-812D23.1, ATAD2, PRKD3, FOXM1, NDC80, CICP7, TMPO, HAT1, KIF20B, SMC4, RRM1, CDCA7, RACGAP1, HNF4GP1, CCNE2, MELK, SRSF10, RMI1,
SEPTIN7P4, FAM111B, FCGR1CP, PARPBP, DNA2, STIL, SLC43A3, AQP7P2, TRIM75, DTL, ZNF816, CREB5, TAS2R15P, CENPI, SMC2, USP1, IFNE, MCM3, CORO1C, PRIM1, OMD, HMGB1, RP1-288M22.1, MMS22L, NCAPH,
CEP152, RP11-609L3.2, LAP3P1, PFN2, ESCO2, NEIL3, MKI67, RAD21, CTD-3030D20.1, MTND4P21, FOXN2, SRSF3, ASPM, ZDHHC13, FAM111A, PAPOLA, CSE1L, MSH2, MSH6, MARCKS, SLFNL1, WEE1, NUF2, MOXD1, PHIP,
PLOD2, HMGN2, PBK, TCF12, RP11-123C21.1, SOX4, SUPT16H, BARD1, BZW1, CRYBG1, DDIAS, UBA3, GPSM2, ANXA5, CASP3, ADAM12, SEPTIN7P5, CDCA7L, PRKDC, PIGFP1, CKAP2, HIF1A, RBBP8, FANCI, AQR,
ACTR6, ARRDC3, CALU, ZNF93, HAUS6, SACK1D, ARHGAP11A, ITGB1, ELOBP3, HELLS, UHRF2, NUSAP1, HMMR, CYCSP10, H2AZ1, STMN1, MPPED2, CBFB, UBE2T, SP4, GEN1, RUMY4, ATAD5, XRCC5, MYBL2,
ICE2, CATSPER1, MRPS10P2, RP11-407P15.1, IQGAP1, KIF11, KIF22, MCM4, TOP2A, ANGPTL1, CDK6, BUB1, EPYC, THOC2, PHLDA1, CDK1, MAP3K1, SP8, NUP107, KIF23, TCAIM, CASP8AP2, ETAA1, AC125634.1, HNRNPR,
CMTR2, DIAPH3, LAMC1, RPSAP68, ZNF700, POGLUT3, CATSPER4, TTK, TRBV29-1, PAIP1, G3BP1, TRBV29OR9-2, CKS2, GLYATL1, BLM, CTC-398G3.6, BUB1B, RP11-146E13.5, RFC5, SSRP1, FAM166AP4, OR8G2P, RBMX, TAGLN2, CD109,
CTB-10G5.1, CASP2, FCF1P6, KIF20A, FXYD5, FOXG1, AP3M1, RBM12, ACLY, E2F1, SMC3, RP3-391O22.1, DHX36, NFIA, GNAI3, SH2B3, DCBLD2, BRCA2, CENPK, PLP2, ECT2, WDR76, NDC1, TMX1, PAICS,
RAD51AP1, DDX10, PDCD10, MTFR2, H3-3B, RP11-271C24.3, RP11-598O12.1, CENPN, PRYP3, NONO, CBX5, CH17-64J14.6, ITPR3, ELMOD2, SETD2, LBR, SOAT1, GNG12, TOB1, MCM10, SRGAP2C, EZH2, BRIP1, TPRKBP2, RBL1,
RESF1, ZNF138, NEMP1, SLC20A1, SYNE2, SGO2, USPL1, C6orf62, HNRNPA2B1, PPP6R3, CSNK1A1, NCAPG2, SVIL, TMEM106C, SNRPGP10, MAPK1IP1L, SMAD9, WTAP, BRAFP1, NCAPD2, G2E3, IRAK1, MYBL1, LRRC40, ZWILCH,
PAPOLG, SNRNP40, PRIMPOL, TRMT10A, C9orf72, CAVIN1, RP1-263J7.2, ZWINT, MAD2L1, BNIP3P17, GPBP1, ERLIN1, XPO1, TCF19, AC013461.1, NCAPG, WDFY1, ARHGAP19, MYOF, NEDD1, NUP155, ADAM5, MTAP, GDAP2, PNRC2,
SP3, DDX39A, RP11-234B24.6, EIF4EP1, SNRPE, HEG1, ITGA5, KLF10, LCORL, TUBB, RP5-966M1.5, SNX18P12, ITPRIPL1, KIF24, STT3B, PCLAF, MEPCE, CD164, NT5DC2, ELK3, POLR2B, NFYB, ADAM10, TPX2, ABCE1

Transcription factor: ZNF367 (zinc finger protein 367)
